# CD40 receptor binding

Organism: Mus musculus
Source: Gene Ontology annotations
Aspect: molecular function
Evidence codes: IEA electronic annotation; IPI physical interaction; ISO sequence orthology; ISS sequence or structural similarity

Binding to CD40, a receptor found on the surface of all B-lymphocytes.

Genes annotated directly (2):
- Cd40lg (CD40 ligand): enables, ISS; ISO; IEA
- Traf2 (TNF receptor-associated factor 2): enables, IPI with Cd40 PMID:20614026

Identifier: GO:0005174
Parent terms: is a tumor necrosis factor receptor superfamily binding
